Organism: Caenorhabditis elegans
Source: WormEnrichr library GO Biological Process 2018
Set type: genes annotated to a Gene Ontology biological process

Genes (30):
- unc-58 (Potassium channel domain-containing protein;Uncoordinated protein 58)
- eat-6 (Sodium/potassium-transporting ATPase subunit alpha)
- unc-29 (Acetylcholine receptor subunit beta-type unc-29)
- npr-4 (G-protein coupled receptors family 1 profile domain-containing protein)
- flp-18 (SVPGVLRF-amide 3)
- ric-7 (CRAL-TRIO domain-containing protein;DUF1336 domain-containing protein;uncharacterized protein)
- egl-3 (Neuroendocrine convertase 2)
- ric-3 (Resistance to inhibitors of cholinesterase protein 3)
- flp-1 (SQPNFLRF-amide)
- egl-21 (Carboxypeptidase E)
- mlc-2 (Myosin regulatory light chain 2)
- unc-50 (Protein unc-50)
- aex-1 (C2 domain-containing protein aex-1)
- unc-38 (Acetylcholine receptor subunit alpha-type unc-38)
- cpd-2 (Peptidase M14 domain-containing protein)
- sup-10 (Putative potassium channel regulatory protein sup-10)
- unc-63 (Acetylcholine receptor subunit alpha-type unc-63)
- acr-12 (AcetylCholine Receptor)
- sup-9 (Two pore potassium channel protein sup-9)
- acr-2 (Acetylcholine receptor subunit beta-type acr-2)
- npr-5 (G-protein coupled receptors family 1 profile domain-containing protein)
- unc-103 (Cyclic nucleotide-binding domain-containing protein;Potassium voltage-gated channel unc-103)
- mlc-1 (Myosin regulatory light chain 1)
- unc-31 (Calcium-dependent secretion activator)
- mup-2 (Troponin T)
- unc-93 (Putative potassium channel regulatory protein unc-93)
- syx-3 (Putative syntaxin-3)
- sbt-1 (Neuroendocrine protein 7B2)
- npr-1 (Neuropeptide receptor npr-1)
- unc-17 (Vesicular acetylcholine transporter unc-17)

Set: regulation of muscle system process (GO:0090257)
